GO term: negative regulation of interleukin-6 production
Species: Canis lupus familiaris
Database: Gene Ontology annotations
Description: Any process that stops, prevents, or reduces the frequency, rate, or extent of interleukin-6 production.
Identifier: GO:0032715
Synonyms: down regulation of interleukin-6 production; down-regulation of interleukin-6 production; downregulation of interleukin-6 production; negative regulation of IL-6 production
Parent terms: is a negative regulation of cytokine production; is a regulation of interleukin-6 production
Regulates: negatively regulates interleukin-6 production
Aspect: biological process
Evidence codes: IBA biological aspect of ancestor; IEA electronic annotation; ISS sequence or structural similarity

Genes annotated directly (3):
- BPI (bactericidal permeability increasing protein): involved in, IBA; IEA
- GHRL (ghrelin and obestatin prepropeptide): involved in, ISS; IEA
- IL10 (interleukin 10): involved in, ISS

Genes annotated directly: involved in, IEA (20):
ARRB2, C1QTNF3, C5AR2, CD84, FOXJ1, GAS6, GBA1, HAVCR2, IL27RA, NLRC3, NLRP12, NMBR, NR1H4, PTPN22, SELENOS, SLAMF1, SOCS5, SYT11, TLR4, TNF
